# NPAS4 (neuronal PAS domain protein 4)

Organism: Homo sapiens
Source: ChEA3, ARCHS4 co-expression library
Content: the 300 genes whose expression follows the factor's most closely across public RNA-seq samples

Co-expressed genes (300):
EGR4, CALY, CXCL14, GAD2, SLC7A8, RGS12, ELAPOR1, VWA5B2, FAM163B, PTPRN, THSD7B, SCG5, RFX6, CNNM1, KCNT1, UNC13A, SYT7, ARFGEF3, PCSK2, STXBP1, SCG2, PCLO, PAM, CHD5, RASGRF1,
CHGB, CACNA1C, RIMBP2, G6PC2, KCNMA1, TSPYL2, SLC6A17, ABCC8, PTPRN2, SEPHS1P1, STX1A, SLC30A8, GCG, SSTR4, GC, MTMR7, RPH3A, GRIN1, SLC7A2, ATP6V0A1, PCDHGC5, TSPYL4, CPE, SCG3, KCNK16,
TMEM130, SPTBN4, IDS, NEURL1, PAK3, POLR2KP2, ERO1B, TTR, PTPRT, MTUS2, BSN, KCNA5, RCAN2, RAP1GAP, NOL4, HADHAP1, TUSC3, PARM1, RAB3B, BEX1, TUNAR, HYDIN2, BHLHA9, PCSK1N, CACNG3,
UNC80, NFASC, SYNGR3, TSPAN7, BEX4, RGS4, MYO3A, MBOAT4, GRIA3, CAMK2G, RAB3C, CAMK2B, FAM167A, ST8SIA3, NGEF, KNDC1, CALB2, MAP7D2, CPLX3, CDK5R2, ADARB2, PDK4, FGF14, GPR119, QPCT,
DUSP8, TMEM179, TCEAL6, GRIN2B, SNTG1, SLC7A14, PAX6, DOCK3, ENAM, TERF2IP, HS6ST3, IQSEC3, KCNK4, KSR2, SLC8A2, LRRTM1, CD99, NPTXR, SULT4A1, PBOV1, BAIAP3, PCSK1, SCGN, USP11, SGCZ,
SVOP, DYNC1I1, DNM1, SH3GL2, RAB3A, GNAS, ANKRD24, MYT1L, GNAO1, NEUROD1, ASS1P10, BEX2, GCH1, NECAB2, ADGRB1, KCNJ6, KIF1A, CRYBA2, NR1D1, TMEM132D, FAM131A, SYN1, ERC2, GJA6P, PTPN5,
KIAA1549L, TMOD1, ZDBF2, DAGLA, KALRN, ISL1, CDS2, DPP6, KCNB1, CELF3, ENPP2, ZNF331, TMEM59L, TM4SF4, LOXL4, BTBD8, SGSM1, KCNQ2, P4HTM, DLGAP3, NR0B1, CRYGA, PAK6, USH1C, SCAMP5,
TRAPPC2P8, CLIP3, SV2A, CHRM1, ENTPD3, NMNAT2, CASR, RGPD6, PER3, LRTM2, PNMA8B, CPLX2, APBB1, CHRNB2, CALM1, FAP, PDK3, PPP2R2C, ELL2, CAMK2A, ST18, SEZ6L2, NRSN2, ARMCX4, STX1B,
LONRF2, ADGRB2, FEV, SYNGR4, JAKMIP1, NAP1L3, VAMP2, CADPS, BRSK2, TTC21A, APLP1, NAP1L5, UNC5A, GABRB3, PNMA2, DLGAP1, PDE2A, SLC22A17, KCNB2, MPPED1, FAIM2, RUNDC3A, SLC35F3, CAMK1G, SCN3B,
TMEM151A, ZNF483, DLGAP2, RIMS2, ATP9A, KCNK3, HECTD4, TNFRSF21, TTBK1, CNTN1, NRXN3, AMPH, WNT4, FDPSP3, TMEM63C, DLG4, MAP1A, ATP2B3, BTG2, GPRIN1, DNAJC6, PAPSS2, PLCXD3, APBA1, SYP,
UCN3, SRCIN1, GPR3, WSCD2, NKX2-2, PACSIN1, TMEM178B, SLC12A5, LMTK3, YJEFN3, ENTREP2, FAM131C, HPCAL4, DIP2C-AS1, KCNJ4, MAPRE3, MAGI2, UNC79, ARNT2, FAM135B, ERLN, CLSTN3, PNMA3, TMEM236, ENPP5,
SORCS3, RASD1, FRMPD4, SYT5, ABLIM2, HRH3, PI4KA, CNTN4, FBXL16, JPH4, GPX3, F10, PSD, SRRM3, VSTM2A, PCDH17, PHF24, KCNH1, USP17L24, USP17L25, USP17L26, SIPA1L3, TUBB2A, ATP1A3, RGS7
